GO term: glycosphingolipid biosynthetic process
Species: Candida albicans SC5314
Database: Gene Ontology annotations
Description: The chemical reactions and pathways resulting in the formation of a glycosphingolipid, a compound composed of a ceramide backbone covalently linked to at least one carbohydrate moiety.
Identifier: GO:0006688
Synonyms: glycosphingolipid anabolism; glycosphingolipid biosynthesis; glycosphingolipid formation; glycosphingolipid synthesis; glycosylceramide biosynthetic process
Parent terms: is a glycosphingolipid metabolic process; is a glycolipid biosynthetic process; is a sphingolipid biosynthetic process
Child terms with annotated genes: glucosylceramide biosynthetic process (3); mannosyl-inositol phosphorylceramide biosynthetic process (1)
Aspect: biological process
Evidence codes: IGI genetic interaction; IMP mutant phenotype

Genes annotated directly (4):
- BMT5 (Bmt5p): acts upstream of or within, IGI with CGD:CAL0000199919 PMID:26427558; IMP PMID:22745283
- BMT6 (Bmt6p): acts upstream of or within, IMP PMID:22745283
- RHD1 (Rhd1p): acts upstream of or within, IGI with CGD:CAL0000182482 PMID:26427558
- LAC1 (Lac1p): acts upstream of or within, IMP PMID:22211636

Further genes annotated to more specific terms (4):
- MIT1 (mannosylinositol phosphorylceramide synthase catalytic subunit)
- SLD1 (Sld1p)
- MTS1 (Mts1p)
- HSX11 (Hsx11p)
